Organism: Homo sapiens
Source: Harmonizome dataset HMDB Metabolites of Enzymes
Set type: metabolite
Association: protein-metabolite associations by manual literature curation
Measurement: association by literature curation

Genes (34):
APOA1, APOA4, APOA5, APOB, APOC3, APOE, CD36, CEL, CES1, CETP, CPT1A, CPT1B, CPT2, DGAT1, DGAT2, LIPA, LIPC, LIPE, LIPF, LIPG, LPL, MGLL, MOGAT1, MOGAT2, MOGAT3,
MTTP, P4HB, PLB1, PNLIP, PNLIPRP1, PNLIPRP2, PNPLA3, PNPLA4, SLC27A1

Set: TG(20:0/22:4(7Z,10Z,13Z,16Z)/18:4(6Z,9Z,12Z,15Z))
Link: http://www.hmdb.ca/metabolites/HMDB46043
